# congenital stationary night blindness

Organism: Homo sapiens
Source: DISEASES (Jensen lab), knowledge channel; confidence from 1 to 5

A hereditary night blindness that is characterized by hemeralopia with a moderate loss of visual acuity and caused by defective photoreceptor-to-bipolar cell signaling with common ERG findings of reduced or absent b-waves and generally normal a-waves.

Genes annotated directly (1):
- CABP4 (calcium binding protein 4): confidence 5, MedlinePlus

Genes annotated directly: confidence 4, UniProtKB-KW (9):
- CACNA1F (calcium voltage-gated channel subunit alpha1 F)
- GNAT1 (G protein subunit alpha transducin 1)
- GNB3 (G protein subunit beta 3)
- GRK1 (G protein-coupled receptor kinase 1)
- GUCY2D (guanylate cyclase 2D, retinal)
- NYX (nyctalopin)
- PDE6B (phosphodiesterase 6B)
- RHO (rhodopsin)
- SAG (S-antigen visual arrestin)

Genes annotated directly: confidence 5, MedlinePlus | confidence 4, UniProtKB-KW (5):
SLC24A1, TRPM1, GPR179, LRIT3, GRM6

Identifier: DOID:0050534
Synonyms: congenital essential nyctalopia; congenital stationary night blindness, type 1; hemeralopia-myopia
Parent terms: is a physical disorder; is a myopia; is a hereditary night blindness
Child terms with annotated genes: congenital stationary night blindness 1B (6)
